negative regulation of lipid storage
Drosophila melanogaster, Gene Ontology annotations

Any process that decreases the rate, frequency or extent of lipid storage. Lipid storage is the accumulation and maintenance in cells or tissues of lipids, compounds soluble in organic solvents but insoluble or sparingly soluble in aqueous solvents. Lipid reserves can be accumulated during early developmental stages for mobilization and utilization at later stages of development.

Identifier: GO:0010888
Parent terms: is a regulation of lipid storage; is a negative regulation of cellular process; is a negative regulation of lipid localization
Regulates: negatively regulates lipid storage
Child terms with annotated genes: negative regulation of triglyceride storage (4)
Aspect: biological process
Evidence codes: IDA direct assay; IMP mutant phenotype

Genes annotated directly (9):
- CaMKII (Calcium/calmodulin-dependent protein kinase II): involved in, IMP PMID:29017032
- foxo (forkhead box, sub-group O): involved in, IDA PMID:24035390
- ImpL2 (Ecdysone-inducible gene L2): involved in, IMP PMID:25850672
- Itpr (Inositol 1,4,5,-trisphosphate receptor): involved in, IMP PMID:29017032
- mdy (midway): involved in, IDA PMID:19067489
- Pten (Phosphatase and tensin homolog): involved in, IMP PMID:17079271
- THADA (THADA): acts upstream of, IMP PMID:28399403
- trbl (tribbles): involved in, IMP PMID:25329475
- wdb (widerborst): involved in, IMP PMID:18827008

Further genes annotated to more specific terms (4):
adp, CG4830, Acsx4, bmm
